Set: NCI-H1155
Species: Homo sapiens
Database: Harmonizome dataset COSMIC Cell Line Gene Mutation Profiles
Set type: cell line
Association: gene-cell line associations by mutation of gene in cell line
Measurement: gene mutation by data aggregation

Genes (2583):
A1CF, AAK1, AARS1, ABAT, ABCA1, ABCA13, ABCA2, ABCA3, ABCB1, ABCB10, ABCB6, ABCB7, ABCB8, ABCB9, ABCC1, ABCC2, ABCC3, ABCC8, ABCD4, ABCG1, ABCG4, ABCG8, ABHD11, ABHD4, ABHD5,
ABHD8, ABL1, ABL2, ABTB2, ACAD11, ACADS, ACAN, ACBD4, ACE, ACE2, ACKR5, ACLY, ACOT11, ACOT13, ACOT4, ACOT7, ACSBG1, ACSL6, ACSM2A, ACSM3, ACSS1, ACSS3, ACTA1, ACTR3B, ADAM11,
ADAM17, ADAM23, ADAM28, ADAM30, ADAM32, ADAMTS1, ADAMTS10, ADAMTS13, ADAMTS4, ADAMTS6, ADAMTS7, ADAMTSL1, ADAMTSL2, ADAMTSL3, ADCK2, ADCY3, ADCY5, ADCY8, ADGB, ADGRA2, ADGRB2, ADGRE3, ADGRF3, ADGRG3, ADGRG4,
ADGRG7, ADGRL1, ADGRL2, ADIG, ADIPOR1, ADPRH, ADRA1D, ADRM1, ADSL, AEBP1, AFAP1L2, AFF3, AGAP6, AGO1, AGO4, AGT, AHNAK2, AHRR, AHSP, AIPL1, AK1, AK8, AK9, AKAP1, AKAP5,
AKAP9, AKIRIN1, AKT3, ALAS1, ALB, ALDH1B1, ALDH2, ALDH3B2, ALDOA, ALDOC, ALG10, ALG11, ALG12, ALG8, ALKAL1, ALKBH1, ALMS1, ALX1, AMBRA1, AMFR, AMHR2, AMIGO1, AMPD2, AMZ1, ANAPC1,
ANAPC2, ANAPC4, ANGPT4, ANKAR, ANKFY1, ANKH, ANKRD11, ANKRD12, ANKRD24, ANKRD30B, ANKRD6, ANKS3, ANO1, ANO2, ANO4, ANO9, ANP32A, ANXA9, AP1B1, AP1S3, AP2A1, AP2A2, AP5Z1, APAF1, APC,
APC2, APH1B, APLNR, APOBEC2, APOO, APPBP2, AQR, ARAP1, ARAP3, ARFGEF2, ARFGEF3, ARHGAP11A, ARHGAP15, ARHGAP20, ARHGAP21, ARHGAP24, ARHGAP26, ARHGAP29, ARHGAP30, ARHGAP31, ARHGAP32, ARHGAP5, ARHGAP9, ARHGEF10, ARHGEF11,
ARHGEF15, ARHGEF17, ARHGEF2, ARHGEF33, ARHGEF38, ARHGEF4, ARID1B, ARID2, ARIH2, ARMC9, ARPC1B, ARRDC5, ARSG, ASAH1, ASAH2, ASB14, ASB15, ASB2, ASB4, ASB7, ASCC2, ASH1L, ASH2L, ASIC2, ASIC3,
ASNS, ASPH, ASPHD1, ATCAY, ATG13, ATG16L1, ATG2B, ATM, ATP10A, ATP11B, ATP13A1, ATP13A4, ATP13A5, ATP1A3, ATP2B1, ATP2B3, ATP2B4, ATP2C2, ATP5F1A, ATP5F1B, ATP5PF, ATP6AP2, ATP6V0B, ATP6V1B1, ATP6V1E2,
ATP7B, ATP8B4, ATRNL1, ATRX, ATXN2, ATXN2L, ATXN7, ATXN7L1, ATXN7L2, AVPR1A, AZGP1, B3GNT4, B3GNT6, B4GALNT4, B4GALT2, BACE2, BACH2, BAIAP3, BAZ1B, BAZ2A, BBS1, BBS9, BBX, BCAS1, BCL2L10,
BCL9L, BCO2, BCOR, BCORL1, BEST1, BFSP1, BICC1, BIRC2, BIRC3, BIRC6, BIVM, BLTP1, BLTP3B, BLVRA, BMP1, BMP2, BMP2KL, BMP4, BMP8B, BMPR2, BMS1, BNC1, BNIP2, BOC, BORCS8-MEF2B,
BPTF, BRAT1, BRD7, BRF1, BRF2, BTAF1, BTBD1, BTN3A3, BUB1B, BUB3, C1QTNF3, C2CD3, C5, C5AR2, C8A, CA9, CABIN1, CABLES2, CACNA1B, CACNA1C, CACNA1G, CACNA1I, CACNA2D1, CACNG4, CALU,
CAMK2G, CAMSAP1, CAMSAP2, CAMSAP3, CAMTA2, CAND1, CAPN6, CAPN7, CARD11, CARD9, CARF, CARMIL2, CARMIL3, CARS2, CASD1, CASQ1, CASZ1, CATSPER1, CATSPERT, CAVIN1, CAVIN2, CBL, CBLC, CBLN3, CBX8,
CC2D2A, CCAR1, CCAR2, CCDC110, CCDC137, CCDC138, CCDC18, CCDC27, CCDC33, CCDC40, CCDC51, CCDC57, CCDC6, CCDC73, CCDC74B, CCDC78, CCDC81, CCDC88B, CCDC88C, CCDC9, CCDC90B, CCDC91, CCIN, CCKBR, CCM2,
CCN3, CCNT1, CCNT2, CCPG1, CCR4, CCT5, CCT6B, CD14, CD247, CD276, CD300LB, CD5, CD55, CD58, CD6, CD81, CDADC1, CDC23, CDC25A, CDC42BPB, CDC42BPG, CDC42EP4, CDC50B, CDCA4, CDCP2,
CDH12, CDH16, CDH17, CDH23, CDH3, CDHR2, CDK11A, CDK11B, CDK12, CDK5RAP2, CDK5RAP3, CDK9, CDKN1B, CDT1, CDX2, CEACAM1, CELA2B, CELF1, CELF6, CELSR1, CELSR3, CENPBD1P, CENPC, CENPT, CEP112,
CEP164, CEP250, CEP350, CER1, CERK, CES1, CETP, CFAP251, CFAP45, CFAP46, CFAP65, CFAP70, CFAP74, CFAP92, CGN, CHD3, CHD5, CHD7, CHD9, CHIA, CHPF, CHRD, CHRM1, CHRM5, CHRNA1,
CHST10, CHST12, CHST14, CHST15, CHUK, CIC, CIDEC, CILP, CIP2A, CKAP4, CLASRP, CLCC1, CLCN3, CLCN4, CLCN5, CLCN6, CLCNKB, CLDN6, CLIC5, CLIP1, CLIP3, CLPTM1L, CLSTN3, CLTB, CLTCL1,
CLYBL, CNGB1, CNN3, CNNM2, CNNM4, CNOT12, CNOT3, CNTN2, CNTNAP1, CNTNAP2, CNTNAP3, CNTNAP5, CNTRL, COBL, COG4, COL11A2, COL13A1, COL1A1, COL1A2, COL26A1, COL27A1, COL28A1, COL2A1, COL4A4, COL4A6,
COL5A3, COL6A2, COL6A3, COL7A1, COL9A1, COMMD5, COPA, COQ9, CORO2B, CORO7, CP, CPD, CPED1, CPM, CPNE1, CPNE2, CPNE3, CPNE6, CPNE7, CPO, CPPED1, CPZ, CR2, CRACD, CRB2,
CREG2, CRELD1, CRIPAK, CRTC2, CRTC3, CRYBA1, CRYBB1, CRYBG1, CRYBG2, CRYGA, CSDE1, CSF1, CSF2, CSK, CSMD2, CSNK1A1, CSPG4, CSPP1, CST1, CTPS1, CTR9, CTSZ, CTTNBP2NL, CTU2, CUBN,
CUEDC1, CUL3, CUL4A, CUL7, CUL9, CUX2, CYB561D1, CYB5R2, CYC1, CYFIP2, CYP1A1, CYP1A2, CYP26A1, CYP27C1, CYP2F1, CYP2U1, CYP2W1, CYP4V2, CYTH1, CYTH3, DAAM1, DAB2IP, DARS2, DBF4, DBI,
DCAF10, DCAF13, DCAF4L2, DCDC2B, DCUN1D2, DCUN1D3, DDC, DDR1, DDR2, DDRGK1, DDX18, DDX19B, DDX23, DDX43, DDX59, DEF6, DEGS2, DENND3, DENND4B, DENND4C, DENND6B, DEPDC1B, DEPDC5, DEPTOR, DET1,
DGCR8, DGKE, DGUOK, DHX8, DHX9, DIDO1, DIMT1, DIP2C, DIPK1A, DIS3, DISP1, DISP3, DLEU1, DLG4, DLGAP3, DLK2, DLL1, DMAC2L, DMBT1, DMD, DMPK, DMRT1, DMWD, DMXL2, DNAH1,
DNAH10, DNAH11, DNAH12, DNAH17, DNAH2, DNAH6, DNAH7, DNAH8, DNAI2, DNAJB7, DNAJC14, DNHD1, DNMT3A, DOCK10, DOCK11, DOCK3, DOCK5, DOCK9, DOT1L, DPEP1, DPP9, DPY19L3, DPY19L4, DRC2, DRC4,
DRC9, DSC1, DST, DTL, DTNB, DTX1, DUS2, DUS3L, DUSP3, DUSP8, DVL1, DVL2, DVL3, DXO, DYNC1LI2, DYNC2I1, DYNC2I2, DYNLT1, E2F3, EBF4, ECE2, ECEL1, ECI1, ECSIT, ECT2L,
EEF1A2, EEF1D, EEIG1, EFCAB8, EFEMP1, EFHB, EFNB3, EFR3A, EFR3B, EFTUD2, EGFR, EHMT2, EIF4A3, EIF4E, EIF4G2, EIF4G3, EIF4H, EIF6, ELAPOR1, ELF4, ELFN1, ELL, ELL3, ELMOD3, ELOA3BP,
ELOVL5, EML3, EML5, ENC1, ENO3, ENOPH1, ENTHD1, ENTPD1, EP300, EP400, EPB42, EPC2, EPG5, EPHA2, EPHA8, EPHB3, EPHB4, EPN1, EPN2, EPPK1, EPS15, EPX, ERCC1, ERCC8, ERF,
ERGIC1, ERLEC1, ERLIN2, ERN1, ERN2, ERV3-1, ESAM, ESM1, ESPL1, ESRP2, ESRRA, ETAA1, ETNK1, EVC, EVI5, EVX1, EXOC3L4, EXOC7, EXPH5, EYS, EZH1, EZH2, F5, F8, FAAH,
FADS3, FAIM, FAM110B, FAM117B, FAM120A, FAM120B, FAM120C, FAM149A, FAM157A, FAM161A, FAM170B, FAM219A, FAM227A, FAM234B, FAM50A, FAM50B, FAM53C, FAM81A, FAN1, FANCE, FARS2, FASN, FASTKD1, FASTKD5, FAT1,
FAT2, FBF1, FBN1, FBN2, FBN3, FBXL16, FBXO16, FBXO2, FBXO27, FBXO28, FBXO32, FBXO45, FBXW10, FDFT1, FER1L6, FGD5, FGF17, FGF21, FGF22, FGF7, FGF8, FGR, FHDC1, FIBCD1, FIGN,
FKBP15, FKBP5, FKBP9, FLCN, FLG, FLG2, FLJ44635, FLNA, FLNB, FLNC, FLOT1, FLRT1, FLT4, FMN1, FMN2, FMNL1, FMOD, FOXA3, FOXJ2, FOXP4, FRMPD2, FRMPD3, FRS3, FRYL, FSD1L,
FSIP1, FSIP2, FSTL4, FTCD, FUT1, FUT4, FUT5, FXR1, FZD3, G2E3, G6PD, GAB3, GABARAP, GABRA1, GABRA3, GABRA5, GABRG1, GABRP, GADD45G, GAGE10, GAL3ST4, GALNT10, GALNT16, GALNT8, GALR1,
GANAB, GANC, GAR1, GAREM2, GARIN1A, GARIN5A, GARNL3, GATA6, GATAD1, GATD1, GBA1LP, GBF1, GBGT1, GBX2, GCK, GCKR, GCN1, GDF5, GDI1, GFAP, GFOD2, GFUS, GGA3, GGH, GHR,
GIGYF2, GIMAP2, GIMAP6, GIMAP8, GJA5, GJD3, GLB1L2, GLIS2, GLT6D1, GLT8D2, GLYCTK, GMCL1, GMPR, GNAO1, GNLY, GOLGA1, GOLM1, GON4L, GOSR1, GOSR2, GP5, GP6, GPAA1, GPATCH4, GPATCH8,
GPD2, GPHRA, GPIHBP1, GPLD1, GPR137, GPR17, GPR179, GPR84, GPRASP1, GPRC6A, GPS1, GPS2, GPSM2, GPT, GRAMD2B, GRAMD4, GRB2, GREB1, GRHL2, GRHPR, GRID2, GRIK5, GRIN2B, GRIN2C, GRIN3B,
GRINA, GRIPAP1, GSDMA, GSN, GSTA5, GTF2IRD2B, GTF3C2, GUCY2D, GUSB, H2BC9, HADHA, HAL, HAO1, HARBI1, HARS2, HCAR1, HCFC1, HCN4, HDAC6, HDAC9, HDHD5, HDLBP, HEATR4, HEATR5A, HEBP2,
HECW1, HELT, HELZ, HELZ2, HERC1, HES1, HEXA, HEYL, HHLA1, HIC2, HIP1, HIPK1, HIRA, HIVEP2, HJV, HK3, HLA-C, HLA-DPB1, HMCN1, HMGXB3, HMSD, HNF1A, HNRNPC, HNRNPU, HNRNPUL2,
HOOK1, HOOK2, HORMAD1, HOXD3, HPS1, HPS5, HRC, HS3ST5, HSD17B12, HSF1, HSPA8, HSPB2, HTR1D, HTR3A, HTR3C, HTR4, HTRA1, HYAL1, HYCC1, HYDIN, IARS2, ICAM3, ICAM5, ICE1, IDE,
IDH3B, IFIT5, IFNLR1, IFT122, IGDCC3, IGDCC4, IGF2BP3, IGF2R, IGFALS, IGLL5, IGSF8, IGSF9B, IHO1, IK, IL11RA, IL16, IL17A, IL17REL, IL18BP, IL20RA, IL22RA1, IL2RB, IL36G, ILF3, INA,
INO80, INPP4A, INPP4B, INPP5B, INPP5J, INPP5K, INPPL1, INSR, INTS3, INTS4, INTS5, IPO5, IQCC, IQCE, IQCH, IQCN, IQGAP3, IQSEC3, IRAK1, IRAK2, IRX6, ISG20, ISM1, ISYNA1, ITGA2,
ITGA2B, ITGAX, ITGB2, ITGB3, ITGB4, ITGB5, ITIH1, ITIH4, ITM2C, ITPR1, ITPR2, ITPR3, ITSN2, IVD, IZUMO1R, IZUMO2, JAK2, JARID2, JCAD, JMY, JOSD1, JPH1, KALRN, KANSL1, KANSL2,
KAT2A, KBTBD12, KBTBD3, KCND1, KCNH3, KCNH5, KCNH6, KCNH7, KCNJ11, KCNJ14, KCNJ4, KCNN1, KCNQ2, KCNS3, KCNU1, KCTD19, KCTD4, KDM2A, KDM4B, KDM5C, KDM6B, KDR, KHDC1L, KHNYN, KHSRP,
KIAA0319, KIAA0586, KIAA1549, KIAA1586, KIAA1671, KIAA1958, KIAA2013, KIF12, KIF13B, KIF16B, KIF18B, KIF19, KIF1A, KIF21B, KIF27, KIF3C, KIRREL2, KLB, KLF4, KLHDC8B, KLHL1, KLHL12, KLHL17, KLHL21, KLHL22,
KLHL27, KLHL41, KLHL6, KLK15, KLK5, KLK7, KLRK1, KMT2A, KMT2D, KMT5A, KNL1, KPNB1, KPRP, KRABD4, KRAS, KREMEN1, KRT13, KRT2, KRT27, KRT39, KRT7, KRT73, KRT77, KRT78, KRT80,
KRT82, KRTAP10-1, KRTAP10-3, KRTAP12-3, KRTAP21-2, KRTAP4-9, KRTAP5-4, KSR1, KYNU, L1CAM, LAD1, LAMA1, LAMA4, LAMA5, LAMB2, LAMC1, LAMC2, LAMC3, LARP1B, LARP4, LARP4B, LARS2, LASP1, LCE3E, LCLAT1,
LCN2, LCN8, LCTL, LDB3, LEFTY1, LGALS8, LHB, LHFPL1, LHFPL4, LHPP, LHX6, LIG1, LILRB1, LILRB3, LIMK1, LINC00336, LINGO2, LINGO4, LINS1, LIPE, LIPK, LLGL1, LLGL2, LMBR1L, LMBRD2,
LMNA, LMOD1, LNX1, LOX, LOXL1, LOXL2, LPA, LPCAT2, LPO, LPP, LRBA, LRCH1, LRCH2, LRCH4, LRFN1, LRFN4, LRIF1, LRIT1, LRP1, LRP12, LRP3, LRP4, LRP6, LRRC10, LRRC14,
LRRC15, LRRC37B, LRRC42, LRRC43, LRRC45, LRRC47, LRRC4B, LRRC56, LRRC71, LRRC8A, LRRC8D, LRRIQ4, LRRTM2, LRSAM1, LSM3, LSR, LSS, LTB4R, LTB4R2, LTBP3, LTBR, LTK, LUC7L2, LUC7L3, LUM,
LUZP1, LUZP2, LY6G6F, LYN, LZTS1, MACF1, MAD2L1BP, MAF1, MAFG, MAGEA12, MAGEB3, MAGED2, MAGI3, MAMDC2, MAN1C1, MAN2A2, MAN2B1, MAN2C1, MAP1LC3C, MAP3K10, MAP3K20, MAP3K21, MAP3K3, MAP3K4, MAP3K9,
MAP4K2, MAPK11, MAPK15, MAPK3, MAPK6, MAPK8IP3, MAPT, MARCHF2, MARK1, MARVELD3, MAST1, MAST2, MAST3, MAT1A, MATN1, MATN2, MAU2, MBD5, MBL2, MBNL2, MCF2L, MCL1, MCM10, MCM4, MCM6,
MCM7, MCMDC2, MCOLN1, MCOLN2, MCPH1, MCTS1, MDC1, MDH1B, MDM4, MDP1, MECP2, MECR, MED15, MED18, MED23, MED25, MED30, MED8, MEF2B, MEGF11, MEGF6, MEGF8, MEIS3, MELTF, MERTK,
MET, METTL17, METTL25B, METTL2A, METTL9, MEX3C, MFSD1, MFSD2A, MFSD6, MFSD6L, MGA, MGAT4B, MICAL3, MICALL1, MIER1, MIGA1, MIIP, MINDY4, MINPP1, MIPEP, MIS18BP1, MKI67, MLF1, MLH3, MLKL,
MLLT1, MLXIP, MMP1, MMP10, MMP16, MMP8, MMRN1, MMUT, MNMIP1, MON2, MORC3, MOSPD2, MOV10, MOXD1, MPC1, MPHOSPH9, MPND, MPO, MPP3, MPRIP, MRE11, MRM1, MROH2A, MROH2B, MROH7,
MRPL15, MRPL50, MRPL55, MRPS23, MRRF, MRTFB, MS4A2, MSH6, MSI2, MST1R, MT1E, MTCL2, MTERF2, MTFR1, MTIF2, MTMR1, MTMR11, MTMR2, MTMR4, MTNR1B, MTO1, MTR, MTREX, MTSS1, MTTP,
MTUS1, MTUS2, MUC12, MUC16, MUC2, MUC4, MUSTN1, MUTYH, MXRA8, MYBL1, MYBPC2, MYCBP2, MYH10, MYH13, MYH15, MYH3, MYH4, MYH7, MYH8, MYH9, MYO15A, MYO16, MYO18B, MYO1A, MYO1E,
MYO3A, MYO5A, MYO7A, MYOF, MYOM3, MYORG, MYRIP, MYT1, MYT1L, NAA80, NACC1, NADK, NADK2, NAMPT, NARF, NAV2, NBAS, NBEA, NCAPD2, NCAPH, NCAPH2, NCBP1, NCKAP5, NCOA1, NCOA3,
NCOR1, NDFIP2, NDNF, NDUFA1, NDUFA11, NDUFA13, NDUFS1, NEB, NECAP1, NEIL2, NEIL3, NEO1, NETO2, NEURL4, NEXN, NF2, NFATC1, NFATC2, NFRKB, NGLY1, NHLRC2, NHS, NHSL2, NIBAN2, NIBAN3,
NID1, NID2, NIN, NIPA2, NIPSNAP1, NKD1, NLGN2, NLGN3, NLRC5, NLRP10, NLRP12, NLRP4, NLRP9, NMBR, NME6, NNAT, NNMT, NOC3L, NOL11, NOL4, NOL8, NOP16, NOP58, NOS3, NOTCH2,
NOTCH4, NOVA2, NPHS1, NPR1, NPRL2, NPRL3, NPTX1, NR1D1, NR1H2, NR5A1, NRAP, NRAS, NRBP1, NRDC, NRIP1, NRM, NRXN1, NRXN3, NSD2, NSL1, NSMF, NSUN4, NT5C3B, NT5DC1, NT5DC2,
NTAN1, NTAQ1, NTMT1, NTSR2, NUB1, NUDC, NUDT17, NUDT5, NUDT6, NUMA1, NUP153, NUP160, NUP188, NUP205, NUP214, NUTM2A, NUTM2D, NUTM2F, NUTM2G, NWD1, NXF5, NXT1, NYNRIN, OBP2B, OBSCN,
OBSL1, OCA2, ODAD1, ODAD4, ODF2, ODF4, OGDH, OGDHL, OGFRL1, OPA3, OPLAH, OPRD1, OPRK1, OPTC, OR10AD1, OR10G6, OR1C1, OR2A7, OR2AE1, OR2H1, OR2Z1, OR4C6, OR51L1, OR52E2, OR5AC2,
OR5F1, OR5M3, OR6B1, OR6B2, OR6N1, OR6X1, OR8I2, ORC4, OSBP, OSM, OTOF, OTOL1, OTOP2, OTUB1, OTUD7B, OXA1L, OXTR, P2RX1, P2RX6, P2RX7, P2RY2, P2RY4, P2RY6, P3H1, PABPC4,
PACSIN3, PADI3, PAF1, PAFAH1B3, PAFAH2, PALB2, PALMD, PAPOLA, PAQR5, PARD6B, PARP1, PARP10, PARP15, PARVA, PASD1, PASK, PAX5, PAX8, PCBD2, PCBP1, PCDH12, PCDH19, PCDH7, PCDHA11, PCDHA4,
PCDHAC1, PCDHB4, PCDHB6, PCDHB8, PCDHGA11, PCDHGA12, PCF11, PCID2, PCLO, PCNX1, PCNX3, PCSK7, PCYOX1, PDCD1, PDCD6, PDE4DIP, PDE5A, PDE6A, PDE9A, PDGFRB, PDIA3, PDIA6, PDK4, PDXDC1, PDZD2,
PEA15, PEAR1, PEF1, PELI2, PENK, PEPD, PEX10, PEX6, PGA4, PGA5, PGM1, PGR, PHAX, PHB1, PHC1, PHC1P1, PHC3, PHF3, PHLDA3, PHLPP1, PHRF1, PHYHD1, PHYKPL, PI16, PIAS3,
PIAS4, PICK1, PIGV, PIGX, PIK3CA, PIKFYVE, PIPOX, PIWIL1, PIWIL3, PKD1L2, PKD1L3, PKD2L2, PKDREJ, PKHD1, PKHD1L1, PKNOX1, PKP4, PLA2G3, PLA2G4D, PLAGL1, PLAU, PLB1, PLCB4, PLCE1, PLCH2,
PLCL2, PLCZ1, PLD2, PLD5, PLEC, PLEKHA6, PLEKHA7, PLEKHG6, PLEKHH1, PLEKHH2, PLEKHH3, PLEKHN1, PLEKHO1, PLIN5, PLK2, PLOD1, PLOD2, PLOD3, PLPP5, PLS3, PLTP, PLXNA1, PLXNA4, PLXNB1, PLXNB3,
PLXND1, PNCK, PNMA2, PNMA3, PNMA5, PNMT, PNPLA6, PNRC1, POC1A, POC1B, POF1B, POGK, POGLUT1, POLD2, POLE, POLE3, POLR1F, POLR3A, POLRMT, POM121, POM121L2, POMT1, POP1, POPDC2, POTEA,
POTED, POTEJ, POU2F3, POU4F3, POU6F2, PPEF2, PPFIA2, PPIG, PPIL2, PPM1N, PPP1R26, PPP4R4, PPP6R2, PPP6R3, PPTC7, PQBP1, PRAMEF1, PRC1, PRCP, PRDM10, PRDM14, PRDM15, PRDM7, PREX1, PRG4,
PRICKLE2, PRICKLE4, PRIMPOL, PRKCD, PRKCI, PRKCSH, PRKCZ, PRMT1, PRMT2, PRMT5, PRMT7, PROM2, PRPF38A, PRPF40B, PRPH2, PRPS1, PRR12, PRR13, PRR14L, PRR22, PRR3, PRR7, PRRC2A, PRRC2B, PRSS38,
PRTFDC1, PRUNE1, PRUNE2, PSAP, PSD2, PSD3, PSD4, PSEN2, PSMA7, PSMB9, PSMD13, PSMD3, PSMD4, PSME3IP1, PSME4, PTCH1, PTCHD1, PTCRA, PTEN, PTGR1, PTK7, PTP4A3, PTPN21, PTPN7, PTPRD,
PTPRG, PTPRH, PTPRJ, PTPRN, PTPRN2, PTPRR, PUS10, PVR, PWWP2B, PXYLP1, PYGL, PYGM, PYHIN1, QPRT, QRICH1, R3HCC1, R3HDML, RAB11FIP2, RAB11FIP3, RAB36, RAB37, RAB3IP, RAB5C, RABEP2, RABGAP1,
RAD54L2, RAD9A, RADIL, RALGAPB, RALGPS2, RANBP2, RANGAP1, RAP1GAP, RAPGEF1, RAPGEF2, RARRES1, RARS2, RASGRF2, RASSF7, RAVER1, RB1, RBBP5, RBBP7, RBFOX1, RBM15B, RBM4B, RBM5, RBMXL3, RBP3, RBP7,
RBSN, RC3H1, RC3H2, RCAN2, RCC1, RCE1, RCN1, RDH8, RECQL5, REEP5, RERE, RETSAT, RFWD3, RFX1, RFXANK, RGL1, RGMA, RGS20, RGS22, RGS7, RGS9, RHBDF1, RHBG, RHO, RHOT1,
RICTOR, RIMBP2, RIMKLB, RIMS2, RIN1, RIN2, RING1, RIPOR2, RIPOR3, RMDN2, RMND5A, RNF103, RNF123, RNF145, RNF185, RNF20, RNF213, RNF220, RNF34, RNF38, ROM1, RP1, RP1L1, RPL10A, RPL12,
RPL28, RPL3, RPL34, RPLP0, RPP40, RPRD2, RPS6KA2, RPS6KA4, RPS6KB1, RPS6KC1, RPS6KL1, RPS8, RPTOR, RPUSD3, RPUSD4, RRM2B, RSBN1, RSPH1, RSPH10B2, RSRC2, RTN4IP1, RUBCN, RUNDC1, RUNX2, RUNX3,
RXFP1, RXFP2, RYR1, RYR2, S100A14, S1PR2, SACK1C, SACK1E, SACK1G, SACS, SAGE1, SALL4, SAMD12, SAMD14, SAMD15, SAMD4B, SAMHD1, SAP130, SART3, SAXO1, SBF1, SCAF8, SCAMP3, SCAND3, SCAPER,
SCARF1, SCN11A, SCN4A, SCNN1B, SCP2, SCPEP1, SCRT1, SCUBE3, SDCBP2, SDHA, SDK2, SDR16C5, SDR9C7, SDS, SEC16B, SEC24A, SEC31B, SEC63, SEL1L2, SELPLG, SEMA3B, SEMA3E, SEMA3G, SEMA4G, SEPHS1,
SEPTIN12, SEPTIN14, SEPTIN3, SERINC2, SERINC4, SERPINA2, SERPINB6, SESN3, SETD2, SETD5, SETX, SEZ6L2, SF3A1, SF3B1, SF3B6, SFPQ, SFTPD, SFXN2, SGCD, SGSM3, SH2B1, SH2B3, SH2D3C, SH2D6, SH3BP5L,
SH3GL1, SH3PXD2A, SH3TC1, SHANK3, SHC1, SHCBP1L, SHE, SHROOM2, SIDT2, SIGLEC10, SIKE1, SIM1, SIPA1L3, SIRAL2, SKI, SKIC3, SLAMF1, SLAMF8, SLC12A4, SLC12A5, SLC12A8, SLC12A9, SLC13A2, SLC14A2, SLC16A13,
SLC16A7, SLC1A7, SLC22A11, SLC22A12, SLC22A13, SLC22A4, SLC22A7, SLC23A2, SLC24A1, SLC24A3, SLC25A2, SLC25A23, SLC25A37, SLC25A45, SLC25A51, SLC26A2, SLC26A9, SLC27A1, SLC27A4, SLC28A1, SLC29A4, SLC2A3, SLC2A7, SLC35A3, SLC35D3,
SLC35E2A, SLC35E2B, SLC35E4, SLC35F4, SLC35H1, SLC37A2, SLC38A10, SLC39A7, SLC45A1, SLC45A4, SLC4A10, SLC4A11, SLC4A2, SLC4A5, SLC4A8, SLC4A9, SLC50A1, SLC52A2, SLC5A10, SLC5A2, SLC5A5, SLC5A6, SLC5A9, SLC61A1, SLC6A12,
SLC6A16, SLC6A20, SLC9A5, SLC9A7, SLC9C1, SLC9D1, SLCO3A1, SLCO4A1, SLFN12, SLFNL1, SLIT3, SLMAP, SMAD4, SMARCA5, SMARCC2, SMC1A, SMG1, SMG9, SMO, SMPD2, SMTNL2, SNAPC1, SNAPC2, SNED1, SNRNP200,
SNTG1, SNTG2, SOAT1, SORBS3, SORL1, SORT1, SOS2, SOWAHB, SOX5, SOX7, SP100, SP110, SPATA21, SPATA31D1, SPATA31D4, SPATS1, SPEG, SPEN, SPG11, SPG7, SPIDR, SPINK5, SPIRE2, SPMAP2, SPOCD1,
SPTA1, SPTB, SPTBN2, SPTBN4, SPTBN5, SRC, SRCAP, SRCIN1, SREBF1, SRF, SRGAP3, SRP68, SRPK1, SRRM3, SRRM4, SRSF2, SRSF4, SSBP4, SSH2, ST13, ST18, STAB1, STAB2, STAG2, STAR,
STARD3NL, STARD8, STARD9, STAT1, STAT5A, STEAP1B, STH, STIM1, STK11, STK36, STK40, STMN1, STOML1, STRBP, STRC, STRIP2, STT3A, STT3B, SULF1, SULT1C3, SUN2, SUPT16H, SUPV3L1, SURF4, SURF6,
SUSD1, SUSD2, SUSD6, SUV39H1, SV2B, SVEP1, SYBU, SYMPK, SYNE1, SYNJ1, SYNJ2, SYTL3, SYVN1, SZT2, TAB1, TACC2, TACC3, TACR3, TAF1L, TAF5L, TAF8, TANC2, TAOK2, TARBP2, TARDBP,
TAS1R2, TAS1R3, TAS2R31, TAS2R39, TAS2R40, TAS2R41, TATDN3, TAX1BP1, TBATA, TBC1D10B, TBC1D16, TBC1D2, TBC1D24, TBC1D25, TBC1D30, TBC1D31, TBC1D4, TBC1D5, TBC1D8B, TBC1D9, TBKBP1, TBL1X, TBX5, TCEA3, TCF25,
TCHHL1, TCIRG1, TCL1A, TCOF1, TDG, TDP2, TDRD9, TEAD3, TECTA, TECTB, TEDDM1, TENM1, TEP1, TESK2, TET3, TEX11, TEX30, TEX35, TFCP2, TFDP1, THAP1, THOP1, THSD4, TIE1, TIGD3,
TIMM17B, TIPE1, TJAP1, TKFC, TKTL2, TLE1, TLN1, TLR4, TLR5, TLR9, TM7SF2, TMEM108, TMEM186, TMEM229B, TMEM35A, TMEM38A, TMEM39A, TMEM63A, TMEM63C, TMEM67, TMEM68, TMPRSS11F, TMPRSS6, TMTC4, TMX2,
TNFRSF10C, TNFRSF11B, TNFRSF13B, TNFRSF9, TNK2, TNNI1, TNNT3, TNP1, TNPO3, TNRC6C, TNXB, TOE1, TOGARAM1, TOMM22, TOMM70, TOP1, TOP3A, TOR1B, TP53, TP53I13, TP73, TPCN2, TPD52L1, TPM1, TPP2,
TPTE, TPX2, TRABD, TRAPPC10, TRAPPC8, TRIB2, TRIB3, TRIM26, TRIM39, TRIM51, TRIM6, TRIM66, TRIM68, TRIO, TRIP12, TRIP13, TRIP6, TRMT13, TROAP, TRPA1, TRPC1, TRPC3, TRPC4, TRPC4AP, TRPM1,
TRPM2, TRPM3, TRPM5, TRPM7, TRPM8, TRPS1, TRPV1, TRRAP, TSC2, TSHZ1, TSHZ2, TSPAN10, TSPAN9, TSPOAP1, TSPYL4, TTBK1, TTC21A, TTC21B, TTC22, TTC29, TTC39A, TTC7A, TTN, TTYH2, TTYH3,
TUB, TUBA1A, TUBA3E, TUBB6, TUBGCP2, TUBGCP4, TUBGCP6, TUFM, TULP2, TXK, TXLNA, TXNRD3, TYK2, TYSND1, UBA7, UBE2O, UBE2W, UBE4B, UBLCP1, UBN2, UBR4, UBR5, UBTF, UBXN1, UBXN6,
UFL1, UGDH, UGGT1, UGT3A1, UNC119, UNC13D, UNC45A, UNC80, UPF1, UPK1B, UPK3A, UQCRB, URB2, USF2, USF3, USH1C, USH2A, USHBP1, USP11, USP18, USP19, USP2, USP21, USP22, USP24,
USP28, USP30, USP34, USP4, USP48, USP6, USP9X, UTP14A, UTP15, UTP20, UVSSA, VCAN, VCP, VIT, VLDLR, VPS13B, VPS13C, VPS13D, VPS18, VPS28, VPS35, VPS41, VPS50, VPS8, VRTN,
VWA8, VWCE, WAPL, WDFY4, WDHD1, WDR1, WDR27, WDR33, WDR4, WDR45, WDR46, WDR47, WDR5, WDR5B, WDR62, WDR81, WDR82, WDR91, WDTC1, WNK1, WNK3, WNK4, WNT1, WNT16, WNT2B,
WRN, WSB2, WSCD2, XAB2, XAF1, XIAP, XIRP1, XIRP2, XK, XKR4, XKR5, XPNPEP1, XPNPEP2, XRN2, XXYLT1, XYLT2, YIF1B, YLPM1, YTHDF3, YY1AP1, ZAP70, ZBED4, ZBED8L, ZBTB14, ZBTB17,
ZBTB3, ZBTB35, ZBTB39, ZBTB40, ZBTB45, ZBTB7C, ZBTB9, ZC2HC1C, ZC3H11A, ZC3H18, ZC3H3, ZC3H8, ZCCHC8, ZDHHC1, ZDHHC11, ZDHHC16, ZDHHC6, ZDHHC7, ZFAND2B, ZFAT, ZFHX3, ZFHX4, ZFP14, ZFP41, ZFPL1,
ZFPM2, ZFX, ZFYVE26, ZFYVE27, ZFYVE9, ZG16, ZHX1, ZKSCAN1, ZMAT5, ZMIZ2, ZMYM4, ZMYND19, ZNF134, ZNF140, ZNF142, ZNF146, ZNF157, ZNF195, ZNF20, ZNF205, ZNF207, ZNF208, ZNF212, ZNF217, ZNF227,
ZNF23, ZNF234, ZNF26, ZNF283, ZNF318, ZNF326, ZNF398, ZNF407, ZNF408, ZNF423, ZNF462, ZNF473, ZNF488, ZNF491, ZNF496, ZNF497, ZNF512, ZNF513, ZNF526, ZNF529, ZNF536, ZNF543, ZNF562, ZNF583, ZNF587,
ZNF598, ZNF608, ZNF620, ZNF623, ZNF628, ZNF644, ZNF646, ZNF653, ZNF66, ZNF677, ZNF689, ZNF696, ZNF70, ZNF700, ZNF778, ZNF785, ZNF793, ZNF800, ZNF814, ZNFX1, ZNHIT2, ZNRF3, ZP4, ZPBP2, ZSCAN10,
ZSCAN12, ZSCAN25, ZSCAN5DP, ZSWIM5, ZSWIM8, ZYG11A, ZYG11B, ZZEF1
